Organism: Homo sapiens
Source: miEAA, GO Annotations indirect mature

microRNAs (8):
- hsa-miR-7151-5p
- hsa-miR-885-5p
- hsa-miR-4522
- hsa-miR-20a-3p
- hsa-miR-4699-5p
- hsa-miR-345-5p
- hsa-miR-4671-5p
- hsa-miR-889-5p

microRNA set: type 2 galanin receptor binding (GO:0031765)
